Organism: Mus musculus
Source: Alliance of Genome Resources curated wild-type expression
Aspect: anatomical structure

Genes expressed here (4):
- Prox1 (prospero homeobox 1): (TS22, immunohistochemistry) PMID:15580619
- Adam8 (a disintegrin and metallopeptidase domain 8): (TS22, RNA in situ) PMID:15580619
- Pecam1 (platelet/endothelial cell adhesion molecule 1): (TS22, immunohistochemistry) PMID:20713964
- Foxo1 (forkhead box O1): (TS26, knock-in reporter) PMID:21397048

Structure: subclavian vein
Identifier: EMAPA:17621
Parent terms: is a vein
